Organism: Homo sapiens
Source: miEAA, GO Annotations indirect mature

microRNAs (209):
hsa-let-7b-5p hsa-let-7c-5p hsa-let-7d-5p hsa-let-7f-5p hsa-let-7g-5p hsa-miR-1-3p hsa-miR-1-5p hsa-miR-101-3p hsa-miR-101-5p hsa-miR-106a-5p hsa-miR-106b-5p hsa-miR-107 hsa-miR-10b-5p hsa-miR-1180-3p hsa-miR-1252-3p hsa-miR-125a-3p hsa-miR-125a-5p hsa-miR-126-3p hsa-miR-126-5p hsa-miR-1277-3p hsa-miR-1277-5p hsa-miR-128-3p hsa-miR-1283 hsa-miR-129-5p hsa-miR-1293
hsa-miR-130a-3p hsa-miR-133a-3p hsa-miR-134-5p hsa-miR-1343-3p hsa-miR-135b-5p hsa-miR-139-5p hsa-miR-140-5p hsa-miR-141-5p hsa-miR-142-3p hsa-miR-144-3p hsa-miR-145-5p hsa-miR-146a-5p hsa-miR-147a hsa-miR-150-5p hsa-miR-15a-5p hsa-miR-15b-5p hsa-miR-16-1-3p hsa-miR-16-5p hsa-miR-17-5p hsa-miR-181a-5p hsa-miR-181c-5p hsa-miR-185-5p hsa-miR-186-5p hsa-miR-195-5p hsa-miR-196a-5p
hsa-miR-199a-3p hsa-miR-199a-5p hsa-miR-200b-3p hsa-miR-200c-3p hsa-miR-202-5p hsa-miR-203a-3p hsa-miR-204-3p hsa-miR-204-5p hsa-miR-205-3p hsa-miR-205-5p hsa-miR-206 hsa-miR-20a-5p hsa-miR-20b-5p hsa-miR-21-5p hsa-miR-211-5p hsa-miR-216a-3p hsa-miR-23b-3p hsa-miR-24-3p hsa-miR-27a-3p hsa-miR-27b-3p hsa-miR-296-5p hsa-miR-297 hsa-miR-299-3p hsa-miR-29a-3p hsa-miR-29b-3p
hsa-miR-29c-3p hsa-miR-302d-3p hsa-miR-30a-3p hsa-miR-30a-5p hsa-miR-30b-5p hsa-miR-30c-5p hsa-miR-30d-5p hsa-miR-30e-5p hsa-miR-3126-5p hsa-miR-3153 hsa-miR-3156-5p hsa-miR-3163 hsa-miR-320a-3p hsa-miR-326 hsa-miR-329-3p hsa-miR-330-3p hsa-miR-335-3p hsa-miR-335-5p hsa-miR-34a-5p hsa-miR-34b-3p hsa-miR-34c-5p hsa-miR-3529-5p hsa-miR-361-5p hsa-miR-362-3p hsa-miR-363-3p
hsa-miR-363-5p hsa-miR-3646 hsa-miR-3662 hsa-miR-3681-3p hsa-miR-369-3p hsa-miR-372-3p hsa-miR-373-3p hsa-miR-374a-5p hsa-miR-374b-3p hsa-miR-374b-5p hsa-miR-376c-3p hsa-miR-378a-3p hsa-miR-379-5p hsa-miR-383-5p hsa-miR-3924 hsa-miR-3927-3p hsa-miR-3941 hsa-miR-410-3p hsa-miR-423-3p hsa-miR-424-5p hsa-miR-4263 hsa-miR-429 hsa-miR-4480 hsa-miR-4483 hsa-miR-4497
hsa-miR-449a hsa-miR-451b hsa-miR-4524a-5p hsa-miR-4524b-5p hsa-miR-4643 hsa-miR-4646-5p hsa-miR-466 hsa-miR-4668-5p hsa-miR-4719 hsa-miR-4735-5p hsa-miR-4755-5p hsa-miR-4789-3p hsa-miR-4789-5p hsa-miR-4793-5p hsa-miR-484 hsa-miR-490-3p hsa-miR-495-3p hsa-miR-497-5p hsa-miR-5006-3p hsa-miR-503-5p hsa-miR-504-5p hsa-miR-5088-3p hsa-miR-515-5p hsa-miR-5193 hsa-miR-5196-3p
hsa-miR-519d-5p hsa-miR-519e-5p hsa-miR-520g-3p hsa-miR-520h hsa-miR-567 hsa-miR-568 hsa-miR-5682 hsa-miR-5688 hsa-miR-5692a hsa-miR-5692b hsa-miR-5692c hsa-miR-5694 hsa-miR-5695 hsa-miR-576-5p hsa-miR-598-5p hsa-miR-603 hsa-miR-623 hsa-miR-627-3p hsa-miR-646 hsa-miR-660-3p hsa-miR-670-5p hsa-miR-6733-5p hsa-miR-6739-5p hsa-miR-6742-3p hsa-miR-6745
hsa-miR-6748-5p hsa-miR-6756-5p hsa-miR-6759-5p hsa-miR-6761-3p hsa-miR-6766-5p hsa-miR-6769a-5p hsa-miR-6769b-5p hsa-miR-6783-3p hsa-miR-6793-5p hsa-miR-6795-3p hsa-miR-6826-3p hsa-miR-6831-5p hsa-miR-6838-5p hsa-miR-6852-5p hsa-miR-6870-3p hsa-miR-6871-3p hsa-miR-6873-5p hsa-miR-6875-5p hsa-miR-6887-3p hsa-miR-6888-3p hsa-miR-7-1-3p hsa-miR-7-2-3p hsa-miR-718 hsa-miR-744-5p hsa-miR-8063
hsa-miR-8083 hsa-miR-8485 hsa-miR-9-5p hsa-miR-93-5p hsa-miR-935 hsa-miR-939-3p hsa-miR-942-3p hsa-miR-95-5p hsa-miR-98-5p

microRNA set: coronary artery morphogenesis (GO:0060982)
